# congenital myopathy 8

Organism: Homo sapiens
Source: Rat Genome Database disease ontology annotations
Evidence codes: IAGP association of genotype and phenotype

A congenital myopathy that is characterized by hypotonia and delayed motor development apparent from infancy or childhood, resulting in difficulties walking or loss of ambulation within the first few decades and that has material basis in heterozygous mutation in the ACTN2 gene on chromosome 1q43. Heterozygous mutation in the ACTN2 gene can also cause distal myopathy-6 (MPD6), which shows later onset and is less severe.

Genes annotated directly (1):
- ACTN2 (actinin alpha 2): IAGP from OMIM; IAGP from ClinVar PMID:14567970; IAGP from ClinVar PMID:20022194; 4 more

Identifier: DOID:0081342
Synonyms: CMYO8; CMYP8; Congenital Myopathy with Structured Cores and Z-Line Abnormalities; MSCD; MULTIPLE STRUCTURED CORE DISEASE; MYOCOZ
Parent terms: is a autosomal dominant disease; is a congenital myopathy
